# GPR108

Organism: Homo sapiens
Source: miEAA, NPInter mature

microRNAs (9):
hsa-miR-185-3p, hsa-miR-192-3p, hsa-miR-205-5p, hsa-miR-215-5p, hsa-miR-299-3p, hsa-miR-3202, hsa-miR-519e-3p, hsa-miR-652-3p, hsa-miR-708-3p
